Organism: Homo sapiens
Source: miEAA, miRTarBase mature

microRNAs (140):
- hsa-miR-10a-5p
- hsa-miR-10b-5p
- hsa-miR-1207-3p
- hsa-miR-122-5p
- hsa-miR-1227-5p
- hsa-miR-124-3p
- hsa-miR-1247-3p
- hsa-miR-1285-3p
- hsa-miR-1304-3p
- hsa-miR-1307-3p
- hsa-miR-130b-5p
- hsa-miR-143-5p
- hsa-miR-145-3p
- hsa-miR-146b-3p
- hsa-miR-150-5p
- hsa-miR-181a-5p
- hsa-miR-181b-5p
- hsa-miR-181c-5p
- hsa-miR-181d-5p
- hsa-miR-182-5p
- hsa-miR-185-3p
- hsa-miR-186-3p
- hsa-miR-1915-5p
- hsa-miR-196a-3p
- hsa-miR-1976
- hsa-miR-21-5p
- hsa-miR-3135b
- hsa-miR-3157-3p
- hsa-miR-3160-5p
- hsa-miR-3173-5p
- hsa-miR-3187-5p
- hsa-miR-3194-5p
- hsa-miR-339-5p
- hsa-miR-340-5p
- hsa-miR-3617-3p
- hsa-miR-3649
- hsa-miR-3652
- hsa-miR-367-5p
- hsa-miR-3691-3p
- hsa-miR-374a-5p
- hsa-miR-4252
- hsa-miR-4260
- hsa-miR-4279
- hsa-miR-4283
- hsa-miR-4284
- hsa-miR-4287
- hsa-miR-4421
- hsa-miR-4423-5p
- hsa-miR-4430
- hsa-miR-4438
- hsa-miR-4449
- hsa-miR-4454
- hsa-miR-4470
- hsa-miR-4489
- hsa-miR-450a-2-3p
- hsa-miR-4638-5p
- hsa-miR-4639-3p
- hsa-miR-4668-5p
- hsa-miR-4684-5p
- hsa-miR-4685-3p
- hsa-miR-4722-3p
- hsa-miR-4731-5p
- hsa-miR-4753-3p
- hsa-miR-4757-5p
- hsa-miR-4768-5p
- hsa-miR-4772-3p
- hsa-miR-4793-3p
- hsa-miR-498-5p
- hsa-miR-504-3p
- hsa-miR-508-5p
- hsa-miR-5088-3p
- hsa-miR-5089-5p
- hsa-miR-512-3p
- hsa-miR-5189-5p
- hsa-miR-520g-3p
- hsa-miR-520h
- hsa-miR-548aa
- hsa-miR-548ap-3p
- hsa-miR-548as-3p
- hsa-miR-548at-3p
- hsa-miR-548ay-3p
- hsa-miR-548c-3p
- hsa-miR-548t-3p
- hsa-miR-5571-5p
- hsa-miR-5572
- hsa-miR-5589-5p
- hsa-miR-5693
- hsa-miR-5698
- hsa-miR-5699-3p
- hsa-miR-593-3p
- hsa-miR-603
- hsa-miR-6076
- hsa-miR-6084
- hsa-miR-612
- hsa-miR-619-5p
- hsa-miR-6499-3p
- hsa-miR-6501-3p
- hsa-miR-6501-5p
- hsa-miR-6504-3p
- hsa-miR-6506-5p
- hsa-miR-6512-3p
- hsa-miR-661
- hsa-miR-6720-5p
- hsa-miR-6727-3p
- hsa-miR-6732-3p
- hsa-miR-6740-5p
- hsa-miR-6741-3p
- hsa-miR-6744-3p
- hsa-miR-6747-3p
- hsa-miR-6748-3p
- hsa-miR-6749-3p
- hsa-miR-6778-3p
- hsa-miR-6787-3p
- hsa-miR-6790-3p
- hsa-miR-6797-3p
- hsa-miR-6799-3p
- hsa-miR-6807-5p
- hsa-miR-6809-3p
- hsa-miR-6814-5p
- hsa-miR-6817-3p
- hsa-miR-6818-3p
- hsa-miR-6821-3p
- hsa-miR-6833-3p
- hsa-miR-6845-3p
- hsa-miR-6849-3p
- hsa-miR-6860
- hsa-miR-6873-3p
- hsa-miR-6878-3p
- hsa-miR-6890-3p
- hsa-miR-6895-3p
- hsa-miR-7110-3p
- hsa-miR-7151-3p
- hsa-miR-744-3p
- hsa-miR-766-3p
- hsa-miR-7703
- hsa-miR-7976
- hsa-miR-874-3p
- hsa-miR-890
- hsa-miR-891a-3p
- hsa-miR-939-3p

microRNA set: GK5
